Organism: Homo sapiens
Source: Harmonizome dataset PFOCR Pathway Figure Associations 2024
Set type: pathway
Association: protein-pathway associations extracted from figures in published literature
Measurement: association by literature curation

Genes (7):
- BAD (BCL2 associated agonist of cell death)
- BAX (BCL2 associated X, apoptosis regulator)
- MTOR (mechanistic target of rapamycin kinase)
- PDK1 (pyruvate dehydrogenase kinase 1)
- PDK2 (pyruvate dehydrogenase kinase 2)
- PTEN (phosphatase and tensin homolog)
- RAC1 (Rac family small GTPase 1)

Gene list: PMC3249608__F2
RA-dependent non-transcriptional involvement in neurite outgrowth (Pathway Figure Optical Character Recognition, )
Study: PMC3249608
Link: https://pfocr.wikipathways.org/figures/PMC3249608__F2.html
